# negative regulation of mitotic metaphase/anaphase transition

Organism: Xenopus tropicalis
Source: Gene Ontology annotations
Aspect: biological process
Evidence codes: ISS sequence or structural similarity

Any process that stops, prevents, or reduces the frequency, rate or extent of the cell cycle process in which a cell progresses from metaphase to anaphase during mitosis, triggered by the activation of the anaphase promoting complex by Cdc20/Sleepy homolog which results in the degradation of Securin.

Genes annotated directly (1):
- fbxo5 (F-box protein 5): acts upstream of or within, ISS

Further genes annotated to more specific terms (13):
bub3, kntc1, zw10, ttk, mad1l1, znf207, bub1b, klhl22, tex14, mad2l1, spdl1, bub1, zwilch

Identifier: GO:0045841
Synonyms: down regulation of mitotic metaphase/anaphase transition; down-regulation of mitotic metaphase/anaphase transition; downregulation of mitotic metaphase/anaphase transition
Parent terms: is a regulation of mitotic metaphase/anaphase transition; is a negative regulation of mitotic nuclear division; is a negative regulation of mitotic cell cycle phase transition; is a negative regulation of metaphase/anaphase transition of cell cycle; is a negative regulation of mitotic sister chromatid separation
Regulates: negatively regulates metaphase/anaphase transition of mitotic cell cycle
Child terms with annotated genes: mitotic spindle assembly checkpoint signaling (13)
